Organism: Danio rerio
Source: ZFIN single-gene phenotypes, by affected structure or process
Aspect: zebrafish anatomy

Genes whose perturbation gives this phenotype (6):
- dync1li1 (dynein, cytoplasmic 1, light intermediate chain 1): (disorganized) dync1li1<he2/he2> (AB) ZDB-PUB-230123-3
- foxd1 (forkhead box D1): (decreased length) foxd1<cbm22/cbm22>; kj9Tg ZDB-PUB-221216-25
- hes4 (hes family bHLH transcription factor 4): (decreased amount) her9<uky2/uky2>; ucd1Tg ZDB-PUB-200711-8
- nrl (neural retina leucine zipper): (increased amount) nrl<ua5009/ua5009> ZDB-PUB-240124-5; (increased amount) nrl<ua5009/ua5009> ZDB-PUB-201212-17
- tbx2b (T-box transcription factor 2b): (decreased amount) tbx2b<p25bbtl/p25bbtl> ZDB-PUB-240124-5
- tulp1a (TUB like protein 1a): (absence of anatomical entity) tulp1a<hzu18/hzu18> ZDB-PUB-221119-1; (decreased length) tulp1a<hzu18/hzu18> ZDB-PUB-221119-1

Phenotype: short single cone cell
Retinal cone cell with the shortest outer segment that is located below the outer segments of the adjacent double cone cells.  The short single cone cell is sensitive to UV light and has pronounced endoplasmic reticulum in electron micrographs.
Identifier: ZFA:0005948
Synonyms: ultraviolet-sensitive cone; UV-sensitive cone
Parent terms: is a retinal cone cell
